Mta1
Mus musculus, miEAA, NPInter mature

microRNAs (10):
mmu-miR-148a-3p, mmu-miR-694, mmu-miR-96-5p, mmu-miR-743b-3p, mmu-miR-667-3p, mmu-miR-680, mmu-miR-466g, mmu-miR-125a-3p, mmu-miR-676-3p, mmu-miR-183-3p
